# INSM1 (INSM transcriptional repressor 1)

Organism: Homo sapiens
Source: ChEA3 tissue library, lymphatic
Content: genes co-expressed with the factor in samples of this tissue

Co-expressed genes (300):
RP11-20I20.1, SEZ6L, CDK5R2, CCER2, CTC-575C13.4, CBLL2, UNCX, ATOH1, NEUROD4, AL357140.1, CELF3, OR4D9, REXO1L6P, AKIRIN1P1, RP11-272P10.3, CUL4AP1, C18orf63, GRXCR1, VN1R69P, YPEL5P3, AL356806.3, FAM166AP2, RP11-447H19.2, C2orf69P3, RP11-321E2.7,
CICP9, RP11-311D14.1, SALL3, SOD2P1, LUZP4, DYNLL1P1, RP11-551G24.3, SAGE2P, OR4C13, RP11-321E2.9, AC136352.2, UBE2V1P11, MTND1P35, AC004022.8, ZNF859P, AK4P6, RP3-481A17.1, MTND5P8, CRIPTOP2, XPOTP1, RP11-321E2.8, SOX1, AC092568.1, HMGB1P46, ADAM24P,
KCTD9P3, AC104131.1, RP11-568G20.2, ADAM11, OSBPL9P2, PAICSP4, MTCO1P21, SGO1P1, RP11-713C19.2, SHISAL2B, VTI1BP4, SHC1P1, RP5-837M10.1, RP1-136J15.5, AC009948.7, RP1-203P18.1, OR7C1, USH2A, AP000361.2, GAPDHP24, KCNJ18, RP11-552O4.2, POU4F2, RPL18AP15, RP11-249L21.4,
CEACAMP11, RP11-65E22.2, RP11-25J3.2, PSAPL1, CLK2P1, RP11-560B16.5, KCND2, EZH2P1, FAM90A17, TFAP2B, IRX2, MTND3P22, RAC1P4, ZNF479, RPS3AP39, RAX, PTTG3P, BARHL1, POU1F1, ZNF536, RP11-301G23.1, RP4-792G4.3, SNRPD2P1, RP11-656G20.1, RP11-234A1.1,
SLC31A1P1, SLITRK1, RP11-666O2.4, ISL1, ACTL6B, RP6-159A1.2, DNAJB3P, SPMAP2, SKA2P1, RBFOX1, ZMAT4, BCRP7, KRT18P20, THAP12P1, BRAFP1, HNRNPH1P3, KCNMB3P1, CTC-441N14.4, ELOA3BP, PCDH8, DUX4L32, RP11-697H10.1, AC016734.2, ESRRG, MTCO3P43,
LRTM2, TCP10L3, SINHCAFP2, SPATA46, TMEM25, CHCHD2P6, ASIC4, YWHAEP5, PKIB, HEPACAM2, RP11-211A18.2, RP4-614C10.1, RP13-638C3.6, NACA2, MSI1, RP11-160C18.2, AC005477.1, RP13-492C18.2, PRDX1P1, RCOR2, SYT8, FDPSP2, TPI1P1, RP1-4G17.5, PANX3,
POLR3DP1, EIF4BP2, PCDHB18P, SSX9P, RP11-404F10.6, RPS3AP34, TTLL8, KRT36, USH1G, IGFBPL1, CD164L2, CEACAMP10, ZIM2, RP1-179P9.3, HNRNPCP6, BEST2, ELAVL3, HMGB1P11, BCO1, RP1-99E18.2, CHST9, SEMA3E, PCNPP5, KLHL10, SLC8A2,
YWHAZP4, SLC13A1, PSG6, CYP2D8P, AQP10, CNPY1, DLX4, PBOV1, CYCSP48, SLC47A2, ELAVL4, RP11-475E11.9, LDHAL6FP, FCN2, AHCYP4, RP11-101E3.5, PHB1P5, RP11-529F4.1, RP11-240E2.2, PCLO, TMEM253, TAC3, LMOD2, MSH4, SPHAR,
RPS2P48, CRHR2, RPL7P11, ATRNL1, CCDC187, YBX1P1, FEM1A, MTATP6P26, AC021106.1, C12orf56, NRXN1, CFAP61, DPP10, NOTUM, NHLH1, NANOGP1, DBF4P1, HMGN2P3, RP11-79L9.2, ZNF676, KCNQ2, DPY19L2P1, MC2R, ATP2B3, NPM1P35,
GRM8, SERINC4, PTPRQ, POU5F1P4, ALLC, AC104057.1, CNTNAP5, RGS8, STK32A, ATF4P3, YWHAZP2, SPDYE7P, RRM2P3, CHEK2P2, SHC3, DPPA4, RP11-886H22.1, REPS1, RP11-488L18.1, SRRM3, PSG9, RP11-369K16.1, ZPR1P1, TTL, COL22A1,
TMEM215, KLF2P4, ACRV1, SPATA2P1, KCNH6, RPH3A, ATP8A2, CAVIN4, MYO15A, ACAN, POU3F2, PDIA2, AC234582.1, RP11-360O19.5, ADGRA1, CCNL1, HNRNPA1P15, HTR1F, KCNH7, PSG1, DACH1, TUBB8, AC145141.1, AC000095.9, MYO3A,
NUFIP1P1, PCDHB12, SSXP10, SMIM18, TMEM240, UNC79, VWC2, TEKT2, ASB11, NKAIN2, RP11-522B15.6, RP11-110J1.2, KCNB2, ADCYAP1, SPTBN4, MYT1L, TRIM45, HINT3, CPNE6, RP11-20I23.1, SCML2, CELSR2, TUBAP2, PCSK2, AQP4
